Organism: Danio rerio
Source: Alliance of Genome Resources disease annotations
Evidence codes: IEA electronic annotation

Associated genes (10):
- atp6v0ca (ATPase H+ transporting V0 subunit ca): implicated via orthology, IEA based on ATP6V0C (Hsa)
- flt4 (fms related receptor tyrosine kinase 4): marker via orthology, IEA based on FLT4 (Hsa)
- ptprbl (protein tyrosine phosphatase receptor type B, like): marker via orthology, IEA based on PTPRB (Hsa)
- cdh5 (cadherin 5): marker via orthology, IEA based on CDH5 (Hsa)
- atp6v0cb (ATPase H+ transporting V0 subunit cb): implicated via orthology, IEA based on ATP6V0C (Hsa)
- robo4 (roundabout, axon guidance receptor, homolog 4 (Drosophila)): marker via orthology, IEA based on ROBO4 (Hsa)
- kdr (kinase insert domain receptor (a type III receptor tyrosine kinase)): marker via orthology, IEA based on KDR (Hsa)
- ptprb (protein tyrosine phosphatase receptor type b): marker via orthology, IEA based on PTPRB (Hsa)
- mycbp2 (MYC binding protein 2): marker via orthology, IEA based on MYCBP2 (Hsa)
- flt1 (fms related receptor tyrosine kinase 1): marker via orthology, IEA based on FLT1 (Hsa)

Further genes annotated to more specific terms (54):
- atm (ATM serine/threonine kinase)
- braf (B-Raf proto-oncogene, serine/threonine kinase)
- brd4 (bromodomain containing 4)
- camk2n1a (calcium/calmodulin dependent protein kinase II inhibitor 1a)
- camk2n1b (calcium/calmodulin dependent protein kinase II inhibitor 1b)
- camk2n2a (calcium/calmodulin dependent protein kinase II inhibitor 2a)
- cat (catalase)
- cbx7a (chromobox 7a)
- cbx7b (chromobox 7b)
- ccnd1 (cyclin D1)
- cdh1 (cadherin 1, type 1, E-cadherin (epithelial))
- ctnnb1 (catenin beta 1)
- ctnnb2 (catenin, beta 2)
- dre-mir-21-1 (microRNA 21-1)
- dre-mir-21-2 (microRNA 21-2)
- foxe1 (forkhead box E1)
- habp2 (hyaluronan binding protein 2)
- hrasa (HRas proto-oncogene, GTPase a)
- hrasb (HRas proto-oncogene, GTPase b)
- kmt2d (lysine methyltransferase 2D)
- lef1 (lymphoid enhancer binding factor 1)
- minpp1a (multiple inositol-polyphosphate phosphatase 1a)
- minpp1b (multiple inositol-polyphosphate phosphatase 1b)
- myca (MYC proto-oncogene, bHLH transcription factor a)
- mycb (MYC proto-oncogene, bHLH transcription factor b)
- ndufa13 (NADH:ubiquinone oxidoreductase subunit A13)
- nkx2-1 (NK2 homeobox 1)
- nras (NRAS proto-oncogene, GTPase)
- plaua (plasminogen activator, urokinase a)
- plaub (plasminogen activator, urokinase b)
- prkar1aa (protein kinase, cAMP-dependent, regulatory, type I, alpha (tissue specific extinguisher 1) a)
- prkar1ab (protein kinase, cAMP-dependent, regulatory, type I, alpha (tissue specific extinguisher 1) b)
- prlra (prolactin receptor a)
- prlrb (prolactin receptor b)
- psmb9a (proteasome 20S subunit beta 9a)
- psmb9b (proteasome 20S subunit beta 9b)
- ptena (phosphatase and tensin homolog A)
- ptenb (phosphatase and tensin homolog B)
- rap1gapa (RAP1 GTPase activating protein a)
- rap1gapb (RAP1 GTPase activating protein b)
- ret (ret proto-oncogene receptor tyrosine kinase)
- rrs1 (ribosome biogenesis regulator 1 homolog)
- runx3 (RUNX family transcription factor 3)
- rxrga (retinoid x receptor, gamma a)
- rxrgb (retinoid X receptor, gamma b)
- si:dkey-30c15.12 (si:dkey-30c15.12)
- srgap1a (SLIT-ROBO Rho GTPase activating protein 1a)
- srgap1b (SLIT-ROBO Rho GTPase activating protein 1b)
- thrb (thyroid hormone receptor beta)
- timm44 (translocase of inner mitochondrial membrane 44 homolog (yeast))
- tp53 (tumor protein p53)
- tpm3 (tropomyosin 3)
- wdr3 (WD repeat domain 3)
- xrcc1 (X-ray repair complementing 1)

Disease: thyroid gland carcinoma
A thyroid gland cancer that has material basis in epithelial cells.
Identifier: DOID:3963
Synonyms: thyroid carcinoma; thyroid carcinomas; thyroid head and neck cancer
Parent terms: is a thyroid cancer; is a carcinoma
Child terms with annotated genes: anaplastic thyroid carcinoma (4); thyroid gland adenocarcinoma (49); medullary thyroid carcinoma (3)
